Organism: Homo sapiens
Source: Harmonizome dataset GO Cellular Component Annotations 2025
Set type: cellular component
Association: gene-cellular component associations from curated gene annotations
Measurement: association by literature curation

Genes (18):
- RNF2 (ring finger protein 2)
- COMMD3-BMI1 (COMMD3-BMI1 readthrough)
- CBX4 (chromobox 4)
- SAMD7 (sterile alpha motif domain containing 7)
- CBX2 (chromobox 2)
- PCGF3 (polycomb group ring finger 3)
- SAMD11 (sterile alpha motif domain containing 11)
- PHC3 (polyhomeotic homolog 3)
- PCGF1 (polycomb group ring finger 1)
- PHC1 (polyhomeotic homolog 1)
- CBX6 (chromobox 6)
- PCGF2 (polycomb group ring finger 2)
- PCGF5 (polycomb group ring finger 5)
- CBX8 (chromobox 8)
- CBX7 (chromobox 7)
- PHC2 (polyhomeotic homolog 2)
- RING1 (ring finger protein 1)
- PCGF6 (polycomb group ring finger 6)

Set: PRC1 complex
A multiprotein complex that mediates monoubiquitination of lysine residues of histone H2A (lysine-118 in Drosophila or lysine-119 in mammals). The complex is required for stable long-term maintenance of transcriptionally repressed states and is involved in chromatin remodeling. (Gene Ontology, GO_0035102)
Link: http://amigo.geneontology.org/amigo/term/GO:0035102
